Organism: Sus scrofa
Source: Gene Ontology annotations
Aspect: molecular function
Evidence codes: IEA electronic annotation

Genes annotated directly (1):
- ADI1: enables, IEA

GO term: acireductone dioxygenase (Ni2+-requiring) activity
Catalysis of the reaction: 1,2-dihydroxy-5-(methylthio)pent-1-en-3-one + O2 = 3-(methylthio)propanoate + CO + formate.
Identifier: GO:0010308
Parent terms: is a oxidoreductase activity, acting on single donors with incorporation of molecular oxygen, incorporation of two atoms of oxygen
